# PMC7471622-mmc9.xlsx-Table S9-Table S9 Related To Figure 5B Lists Of Genesets Gene Categories That Were Found Up And Down Regulated In T2D As Compared With Adult Non Diabetic Alpha Cells

Organism: Homo sapiens
Source: Enrichr library Rummagene signatures
Set type: gene sets mined from supplementary tables of open-access papers
Resource: https://rummagene.com/

Labelled up (109):
- SETD4 (SET domain containing 4)
- GRN (granulin precursor)
- MAGEL2 (MAGE family member L2)
- AKR1C1 (aldo-keto reductase family 1 member C1)
- MYOF (myoferlin)
- RNF19A (ring finger protein 19A, RBR E3 ubiquitin protein ligase)
- MVD (mevalonate diphosphate decarboxylase)
- RBMS1 (RNA binding motif single stranded interacting protein 1)
- SFMBT1 (Scm like with four mbt domains 1)
- AMT (aminomethyltransferase)
- KIAA0930 (KIAA0930)
- RTL8A (retrotransposon Gag like 8A)
- SNX11 (sorting nexin 11)
- FAM53C (family with sequence similarity 53 member C)
- RTL8C (retrotransposon Gag like 8C)
- CELSR2 (cadherin EGF LAG seven-pass G-type receptor 2)
- COL15A1 (collagen type XV alpha 1 chain)
- TRAF2 (TNF receptor associated factor 2)
- RECQL5 (RecQ like helicase 5)
- TRMT10B (tRNA methyltransferase 10B)
- CCN2 (cellular communication network factor 2)
- SENP3 (SUMO specific peptidase 3)
- VPS52 (VPS52 subunit of GARP complex)
- IRF3 (interferon regulatory factor 3)
- SOX4 (SRY-box transcription factor 4)
- BAD (BCL2 associated agonist of cell death)
- RTL8B (retrotransposon Gag like 8B)
- ANXA1 (annexin A1)
- NEGR1 (neuronal growth regulator 1)
- TMEM37 (transmembrane protein 37)
- PDPR (pyruvate dehydrogenase phosphatase regulatory subunit)
- STAT6 (signal transducer and activator of transcription 6)
- ZNF217 (zinc finger protein 217)
- PRKCA (protein kinase C alpha)
- TIMP3 (TIMP metallopeptidase inhibitor 3)
- TMEM214 (transmembrane protein 214)
- AHR (aryl hydrocarbon receptor)
- PLPP3 (phospholipid phosphatase 3)
- AGT (angiotensinogen)
- CYB5D2 (cytochrome b5 domain containing 2)
- ZNF574 (zinc finger protein 574)
- ARL2BP (ARF like GTPase 2 binding protein)
- CD93 (CD93 molecule)
- AKR1C2 (aldo-keto reductase family 1 member C2)
- ADAMTS4 (ADAM metallopeptidase with thrombospondin type 1 motif 4)
- TRAPPC3 (trafficking protein particle complex subunit 3)
- MAN1A1 (mannosidase alpha class 1A member 1)
- FAM168B (family with sequence similarity 168 member B)
- KBTBD11 (kelch repeat and BTB domain containing 11)
- TARS3 (threonyl-tRNA synthetase 3)
- FOSB (FosB proto-oncogene, AP-1 transcription factor subunit)
- INTS11 (integrator complex subunit 11)
- EDN1 (endothelin 1)
- VAMP1 (vesicle associated membrane protein 1)
- ANK3 (ankyrin 3)
- EIF4G1 (eukaryotic translation initiation factor 4 gamma 1)
- HS6ST2 (heparan sulfate 6-O-sulfotransferase 2)
- POLL (DNA polymerase lambda)
- ZBTB35 (zinc finger and BTB domain containing 35)
- AKR1C3 (aldo-keto reductase family 1 member C3)
- SPARC (secreted protein acidic and cysteine rich)
- SELENOM (selenoprotein M)
- SSH2 (slingshot protein phosphatase 2)
- RANBP3 (RAN binding protein 3)
- ARHGAP18 (Rho GTPase activating protein 18)
- ETS2 (ETS proto-oncogene 2, transcription factor)
- TPM1 (tropomyosin 1)
- COQ2 (coenzyme Q2, polyprenyltransferase)
- TRPC4AP (transient receptor potential cation channel subfamily C member 4 associated protein)
- EFEMP2 (EGF-like fibulin extracellular matrix protein 2)
- GRAMD2A (GRAM domain containing 2A)
- THBS1 (thrombospondin 1)
- PRDM1 (PR/SET domain 1)
- MXD4 (MAX dimerization protein 4)
- AKR1C4 (aldo-keto reductase family 1 member C4)
- TMEM248 (transmembrane protein 248)
- USP46 (ubiquitin specific peptidase 46)
- PPIL6 (peptidylprolyl isomerase like 6)
- IFITM1 (interferon induced transmembrane protein 1)
- ETAA1 (ETAA1 activator of ATR kinase)
- IFT122 (intraflagellar transport 122)
- TMEM150A (transmembrane protein 150A)
- EVA1C (eva-1 homolog C)
- LAMA4 (laminin subunit alpha 4)
- TPM2 (tropomyosin 2)
- REG3G (regenerating family member 3 gamma)
- ZMAT1 (zinc finger matrin-type 1)
- HNMT (histamine N-methyltransferase)
- STC1 (stanniocalcin 1)
- ECE1 (endothelin converting enzyme 1)
- TINAGL1 (tubulointerstitial nephritis antigen like 1)
- ENG (endoglin)
- IFITM3 (interferon induced transmembrane protein 3)
- HDAC9 (histone deacetylase 9)
- COMTD1 (catechol-O-methyltransferase domain containing 1)
- MED23 (mediator complex subunit 23)
- SMARCD2 (SWI/SNF related BAF chromatin remodeling complex subunit D2)
- BRD4 (bromodomain containing 4)
- TSPO (translocator protein)
- SFRP2 (secreted frizzled related protein 2)
- LRRC61 (leucine rich repeat containing 61)
- PIGV (phosphatidylinositol glycan anchor biosynthesis class V)
- C1S (complement C1s)
- MGST1 (microsomal glutathione S-transferase 1)
- HAUS7 (HAUS augmin like complex subunit 7)
- FLT1 (fms related receptor tyrosine kinase 1)
- MSN (moesin)
- CPAP (centrosome assembly and centriole elongation protein)
- ARHGAP26 (Rho GTPase activating protein 26)

Study: PMC7471622
